Bile Acid Direct Signalling Pathway (1)
Rattus norvegicus, PathWhiz, Enrichment Map gene sets

Identifier: PW087627
Note: members projected from human orthologs

Genes (5):
Gpbar1, Nr1h4, Slc10a2, Slco1a4, Abcc4
